CROCCP4 (Homo sapiens): relations recorded in curated interaction databases

CROCCP4 interacts with TRIM25 (BioGRID) [PMID 29117863].